GO term: response to glucose
Species: Xenopus tropicalis
Database: Gene Ontology annotations
Description: Any process that results in a change in state or activity of a cell or an organism (in terms of movement, secretion, enzyme production, gene expression, etc.) as a result of a glucose stimulus.
Identifier: GO:0009749
Synonyms: response to glucose stimulus
Parent terms: is a response to hexose
Child terms with annotated genes: cellular response to glucose stimulus (9)
Aspect: biological process
Evidence codes: IBA biological aspect of ancestor; IEA electronic annotation; ISS sequence or structural similarity

Genes annotated directly (4):
- gip (gastric inhibitory polypeptide): acts upstream of or within, IEA
- mafa (v-maf avian musculoaponeurotic fibrosarcoma oncogene homolog A): involved in, IBA
- selenot (selenoprotein T): acts upstream of or within, ISS
- slc30a8 (solute carrier family 30 (zinc transporter), member 8): involved in, IBA

Further genes annotated to more specific terms (8):
cyp7a1 igf1r pck1 pck2 ptprn ptprn2 slc39a14 usf1
